Organism: Danio rerio
Source: Gene Ontology annotations
Aspect: biological process
Evidence codes: IBA biological aspect of ancestor

Genes annotated directly: involved in, IBA (7):
ago2, ago3a, ago3b, helz, mov10a, mov10b.1, mov10b.2

Further genes annotated to more specific terms (21):
ajuba cnot7 dicer1 disp2 dre-mir-124-4 linc-mir30e-2 mir196c mir199-3a mir214a si:ch1073-172f18.2 si:ch211-105f12.3 si:ch211-132d3.4 si:ch211-233f10.7 si:dkey-189a9.6 si:dkey-235h8.1 si:dkey-29h14.11 si:dkey-3h23.2 si:dkey-53i3.1 si:dkey-87o1.3 tnrc6c1 wtip

GO term: regulatory ncRNA-mediated post-transcriptional gene silencing
A posttranscriptional gene silencing pathway in which regulatory RNAs elicit silencing of specific target genes, either by mRNA destabilization or inhibition of translation.
Identifier: GO:0035194
Synonyms: ncRNA-mediated post-transcriptional gene silencing; posttranscriptional gene silencing by RNA; RNA-dependent post-transcriptional gene silencing; RNA-mediated post-transcriptional gene silencing; RNA-mediated posttranscriptional gene silencing
Parent terms: is a post-transcriptional gene silencing; is a regulatory ncRNA-mediated gene silencing
Child terms with annotated genes: miRNA-mediated post-transcriptional gene silencing (26)
